Vitamin B5 (pantothenate) metabolism
Homo sapiens, miEAA, miRPathDB Reactome mature

microRNAs (4):
hsa-let-7f-2-3p, hsa-miR-1185-1-3p, hsa-miR-186-5p, hsa-miR-2115-5p
